Organism: Mus musculus
Source: miEAA, miRPathDB GO Biological process mature

microRNAs (4):
- mmu-miR-127-3p
- mmu-miR-291a-5p
- mmu-miR-291b-5p
- mmu-miR-582-3p

microRNA set: regulation of Wnt signaling pathway
